# Alcaftadine

Organism: Homo sapiens
Source: DSigDB
Evidence: approved drug, PubChem bioassay activity

Targets (1):
- HRH1 (histamine receptor H1)
